regulation of NK T cell differentiation (GO:0051136)
Mus musculus, miEAA, GO Annotations indirect mature

microRNAs (3):
- mmu-miR-218-5p
- mmu-let-7b-5p
- mmu-miR-30e-5p
